Organism: Xenopus tropicalis
Source: Alliance of Genome Resources disease annotations
Evidence codes: IEA electronic annotation

Associated genes (1):
- pdss2 (decaprenyl diphosphate synthase subunit 2): implicated via orthology, IEA based on PDSS2 (Hsa)

Disease: primary coenzyme Q10 deficiency 3
A primary coenzyme Q10 deficiency that has material basis in an autosomal recessive mutation of the PDSS2 gene on chromosome 6q21.
Identifier: DOID:0070240
Synonyms: COQ10D3; PDSS2-related condition
Parent terms: is a coenzyme Q10 deficiency disease
